Phenotype: early vaginal opening
Species: Mus musculus
Database: Mouse Genome Informatics, Mammalian Phenotype annotations of single-gene genotypes
Description: the opening of the genital canal in a female occurs at an earlier than expected age
Identifier: MP:0008994
Synonyms: early onset of vaginal opening; precocious vaginal opening
Parent terms: is a early sexual maturation; is a abnormal timing of vaginal opening

Genes whose perturbation gives this phenotype (3):
- Mkrn3 (makorin, ring finger protein, 3): Mkrn3<em1Rhu>/Mkrn3<+> PMID:34692086
- Mir505 (microRNA 505): Mir505<em1Xhj>/Mir505<em1Xhj> PMID:30557853; Mir505<em1Xhj>/Mir505<+> PMID:30557853
- Fshr (follicle stimulating hormone receptor): Fshr<tm1Saco>/Fshr<+> PMID:12135868
